Organism: Homo sapiens
Source: miEAA, miRWalk GO mature

microRNAs (73):
hsa-let-7b-5p hsa-let-7e-5p hsa-miR-1-3p hsa-miR-100-5p hsa-miR-103a-3p hsa-miR-1224-5p hsa-miR-1226-3p hsa-miR-124-3p hsa-miR-125a-3p hsa-miR-125a-5p hsa-miR-125b-5p hsa-miR-128-3p hsa-miR-130b-3p hsa-miR-146a-5p hsa-miR-148b-3p hsa-miR-149-5p hsa-miR-150-5p hsa-miR-155-5p hsa-miR-16-5p hsa-miR-17-5p hsa-miR-181a-5p hsa-miR-182-5p hsa-miR-183-5p hsa-miR-186-5p hsa-miR-18a-3p
hsa-miR-18a-5p hsa-miR-1914-5p hsa-miR-192-5p hsa-miR-193b-3p hsa-miR-196a-5p hsa-miR-197-3p hsa-miR-200a-3p hsa-miR-20a-5p hsa-miR-21-5p hsa-miR-215-5p hsa-miR-221-3p hsa-miR-224-5p hsa-miR-24-3p hsa-miR-26b-5p hsa-miR-27b-3p hsa-miR-28-5p hsa-miR-29a-3p hsa-miR-30a-5p hsa-miR-30c-5p hsa-miR-30e-3p hsa-miR-320a-3p hsa-miR-324-5p hsa-miR-331-3p hsa-miR-335-5p hsa-miR-33a-5p
hsa-miR-340-5p hsa-miR-34a-5p hsa-miR-373-3p hsa-miR-375-3p hsa-miR-378a-3p hsa-miR-423-5p hsa-miR-484 hsa-miR-548b-3p hsa-miR-590-3p hsa-miR-615-3p hsa-miR-7-5p hsa-miR-708-3p hsa-miR-708-5p hsa-miR-744-5p hsa-miR-877-3p hsa-miR-877-5p hsa-miR-92a-3p hsa-miR-92b-3p hsa-miR-93-3p hsa-miR-93-5p hsa-miR-940 hsa-miR-96-5p hsa-miR-98-5p

microRNA set: GO0043130 ubiquitin binding
